# regulation of cell fate specification

Organism: Xenopus laevis
Source: Gene Ontology annotations
Aspect: biological process
Evidence codes: IMP mutant phenotype

Any process that mediates the adoption of a specific fate by a cell.

Genes annotated directly (1):
- foxg1.L (forkhead box G1 L homeolog): acts upstream of or within, IMP PMID:10683182

Further genes annotated to more specific terms (2):
wnt8a.L, foxi1.L

Identifier: GO:0042659
Parent terms: is a regulation of cell fate commitment
Regulates: regulates cell fate specification
Child terms with annotated genes: negative regulation of cell fate specification (2); regulation of endodermal cell fate specification (1); regulation of cardiac cell fate specification (1)
